Disease: familial focal epilepsy with variable foci 3
Species: Homo sapiens
Database: Alliance of Genome Resources disease annotations
Description: A familial focal epilepsy with variable foci that has material basis in heterozygous mutation in the NPRL3 gene on chromosome 16p13.
Identifier: DOID:0081423
Synonyms: FFEVF3; NPRL3-related condition
Parent terms: is a familial focal epilepsy with variable foci
Evidence codes: IAGP association of genotype and phenotype; IEA electronic annotation

Associated genes (1):
- NPRL3 (NPR3 like, GATOR1 complex subunit): implicated via orthology, IEA based on Nprl3 (Dme) | implicated, IAGP
